# familial hypertryptophanemia

Organism: Rattus norvegicus
Source: Rat Genome Database disease ontology annotations
Evidence codes: ISO sequence orthology

An amino acid metabolic disorder characterized by elevated urine and plasma tryptophan levels that has material basis in homozygous or compound heterozygous mutation in the TDO2 gene on chromosome 4q32.1.

Genes annotated directly (1):
- Tdo2 (tryptophan 2,3-dioxygenase): ISO from ClinVar; ISO from OMIM

Identifier: DOID:0111703
Synonyms: Hypertryptophanemia; HYPTRP
Parent terms: is a autosomal recessive disease; is a amino acid metabolic disorder
